Organism: Homo sapiens
Source: Enrichr library Enrichr Users Contributed Lists 2020
Set type: gene lists contributed by users
Resource: https://maayanlab.cloud/Enrichr

Genes (733):
VWA5A, TMEM140, LY86, TACC3, CDT1, FOXM1, PRR11, HCK, TAPBP, MNS1, PRC1, MPEG1, ITGAX, RNF213, ARHGAP45, KIF11, CENPK, ZWILCH, MYBL1, UHRF1, LAPTM5, RPS6KA1, ANGPT1, TNFRSF1A, ATP7B,
INCENP, TMEM176A, SP140L, PRIM2, TMEM119, PIK3CG, PSMB9, SP140, ZCWPW1, PON3, GGTA1, ELF1, MDC1, TNFRSF10A, CTSV, CASP5, CTSD, MCM3, CCNE2, CEP152, GRHL3, PLK1, CCDC80, HK2, MCM7,
KNSTRN, LHFPL1, IFITM3, TIMELESS, NLRP3, RASAL3, SIGLEC24P, CSF1, GLDN, PAX5, MKI67, PHF19, LCP2, CSF3R, DOCK2, ARHGAP4, HCAR3, MILR1, RUBCNL, NCAPH, HCAR2, TRIM21, PRIM1, NCAPG, ADCY7,
NUAK2, SYK, KIF22, PLCB2, BARD1, BUB1, CDC20, HEXA, CENPU, THRSP, PSME1, ARPC1B, POLA2, DNA2, SKA2, UCP2, E2F2, ASPM, USP41P, RUNX1, DDX12P, DDX11, TGIF1, CYBRD1, TAP1,
DBF4, PLIN2, BBC3, JPT2, RHBDF2, CTSS, PSME2, LGALS9, HAVCR2, NSL1, IFIT1B, IFI35, PARP10, SLC14A1, ABI3, S100A10, DHFR, IFITM2, CCL3L3, TOR4A, BCL3, CD53, FCGR2C, ABCA1, CD68,
SYCE2, AXL, IL33R, CENPN, EXO1, AURKB, TCIRG1, CDC25A, NMI, MCM10, PMAIP1, GNA15, TCN2, MMP2, SLC11A1, GBP1, CCL3L1, GFAP, SESN2, TLR9, AKNA, BLNK, NUSAP1, GINS1, IFI44,
PLK5, STAT2, SERPING1, PSRC1, SLAMF9, FGL2, AQP4, ITGB2, THEMIS2, POLQ, SLC37A2, BAZ1A, GSDMD, PPP1R18, SLCO2B1, SHISA5, ATAD5, PBK, PKMYT1, SPC25, CDC45, NPC2, HMGB2, EDA2R, MRC2,
CD9, LIF, CCL4L2, A2M, RFC4, TAP2, CYBB, NUF2, TMEM176B, CLIC1, CMTM7, NEK5, TOP2A, DEK, C4A, ATAD2, B4GALT1, COL16A1, MASTL, CD72, LPCAT2, FBXO5, FANCA, CENPE, VASP,
TCF19, PLA2G4A, PCLAF, CEBPD, RARRES2, GBP2, SLC2A9, PALB2, EHD4, TNFRSF10B, SIGLEC1, SIGLEC6, CDCA8, TGFBR1, NCF1, VAV1, ITGB5, IRF7, COL15A1, CCNA2, LSP1, VIM, MAD2L1, ITGAM, POLK,
CKS2, FGD2, CENPS-CORT, SLFN5, IFI30, ASAP3, IL10RA, CCNB1, FIGNL1, UBE2L6, ULBP1, LY6E, IRF8, GMIP, CENPF, CGAS, HVCN1, EPHA2, HEXB, GPR179, ADAP2, LYN, APBB1IP, ARHGAP19, LAIR2,
SAMD9L, TNFSF10, MYD88, CDKN2C, SERPINF1, DDX11L8, CD274, MAFB, SLC12A7, RRM2, CDCA3, SLBP, CKAP2, DNAH2, DIAPH3, SLC43A3, TNFRSF11A, RTP4, ARHGAP25, ALDH1L2, TONSL, ZBP1, PSMB8, CXCL9, RGS10,
TLR7, ADAMTSL3, CLSPN, ARHGAP30, LAG3, RACGAP1, POLE, GSAP, RPA2, AMHR2, MAB21L3, CCNF, GEN1, ISG15, ESCO2, CD74, TOPBP1, BRCA1, LMCD1, SACK1D, PCNA, GCNT1, LGMN, TENT5A, HCLS1,
TRIM56, GNG5B, BLM, PRRG4, TNFRSF13C, AIF1, E2F8, CTSC, NCAPG2, TAGAP, CKAP2L, CAPN3, POLN, IFI27L2, INPP5D, ASF1B, TTK, CXCL16, GPNMB, KIF24, FAM111A, GTSE1, MAPKAPK3, C1QA, CD44,
NAGLU, HPSE, FABP7, CXCL13, CCNB2, PLCE1, FANCI, RAD51AP1, ELK3, SLC15A3, STIL, CD86, HJURP, RFC3, RSAD2, UBA7, ITPRIPL2, PLCG2, NCKAP1L, KNL1, KIF20B, BUB1B, LY6G6E, CLEC7A, MCM2,
MCM6, UBE2C, KIF18B, CASP3, PARP9, TRIM47, B2M, PLD4, CTSB, ANXA3, ERCC6L, LCP1, TRIM14, SPAG5, CASP7, CCL4L1, SHCBP1, SP100, MX2, RAD54B, GNG5, EGR2, ORC1, USP18, CASP8,
CDK1, CTSL, MCM4, TNFAIP8, RFC5, AURKA, SBNO2, HAUS4, VWA3B, CASP4, FES, WDHD1, RHOG, BIRC5, LOXL3, CHAF1B, GBP5, TYMS, S1PR3, ATF3, IL1A, E2F1, P2RY13, C4B, LIN9,
IKZF1, CD22, ESPL1, SERPINF2, DDIAS, CDC6, CCR5, HK3, PTPN6, CCL3, SLC25A45, DTL, LGALS9C, ARHGDIB, CENPA, PLAU, PLK4, TENT5C, C4B_2, LTBR, CNN3, TEX15, SP110, KIF20A, CENPI,
DNMT1, S100A6, CENPS, MELK, CST7, PHLDA3, CSF1R, UNC93B1, PLEKHA4, NFE2L2, GLYCAM1, CDK2, ELDR, CEP128, CD300LF, DHRS1, ZC3HAV1, GRN, CTSH, ULBP2, PRKCD, KIF14, BIN2, SMC2, SGO1,
CD180, RHOH, SYNGR2, SPI1, CD33, SDC1, NCAPD2, NECTIN4, DHX58, PDCD1, TLR4, FMNL3, FBXO48, GINS2, TOR3A, SPDL1, PARP3, SKA1, CX3CR1, DHFR2, RHOJ, MCM5, IRF9, KIFC1, MX1,
VCAM1, PARP14, ECT2, F11R, CNR2, REST, PTAFR, PROS1, CCL2, OLFM4, GBP4, MAP3K14, RASSF4, IFIH1, DLGAP5, MAN2B1, TNFRSF10C, WDR62, KIF15, CXCL5, TSPO, SLC29A3, HERC6, FCGR2A, MLXIPL,
GPR84, TIPE2, RASA4, CEBPA, FERMT3, RRM1, KLHL6, VSIR, POLD1, LACC1, GUSB, ISG20, CD83, SOCS3, MYO1F, AEN, THAP1, TK1, BRCA2, NEK2, CDKN1A, RASA4B, SALL1, NCF2, ERAP1,
TNFAIP2, RAD51, ASPG, NDC80, CAPG, NFKB2, HMOX1, ZNFX1, WDFY4, TEDC1, C1QB, CD48, PLEK, KIF23, EYA4, GAS2L3, KIF18A, BRIP1, GPR34, RAB7B, MIS18BP1, IFI27L1, TREML2, HPGD, MMS22L,
DTX3L, CYTH4, LTBP2, CENPM, SELPLG, KNTC1, TEP1, C3, TIFAB, LGALS9B, PTPRC, CCHCR1, CIITA, CARD9, GALNT15, MCM8, RAD54L, CD52, SLC7A7, GLIPR1, IFIT2, CH25H, SPC24, HELZ2, CXCL6,
TNFSF8, ANKLE1, NCF1C, TPX2, CHTF18, IFI27, GPR65, CCL18, PML, OSMR, MTBP, RAD18, TICRR, POLA1, RAB3IL1, LDLRAP1, ARHGAP11A, ST14, JAK3, LGALS3BP, CCL4, NCF1B, RBL1, LAT2, CXCL10,
FOSL1, NFAM1, EPSTI1, CLEC5A, APOBEC1, FLI1, SAMSN1, IRF5, HMMR, CDCA2, ADGRE1, TNFRSF1B, CCDC88B, CHAF1A, HHIP, IRF1, CYBA, TUBB6, GBP7, RAC2, FCGR2B, CMPK2, PARP12, CSF2RB, SPINT1,
UNG, DNAJC9, FCGBP, MSN, RNASE4, AAAS, DOCK8, CD84, E2F7, ACACB, DENND1C, S100A16, TMEM236, ULBP3, KIF2C, TIMP1, SLA, DDX60, TRAF3IP3, TYROBP, LY9, LMF2, CDCA7L, NLRC5, PYCARD,
FGR, MXD3, DENND2C, SIGLECL1, BTK, HELLS, ICAM1, IL21R, PSD4, TMCO4, KCNJ2, CENPH, SOCS1, PIDD1, IQGAP3, PDLIM4, TIPIN, TNFRSF10D, CEP72, FCER1G, ZGRF1, OAS2, TRIM25, SMC4, PDPN,
CD63, UBE2T, TLR3, RMI2, STAT3, PLA2G4C, RENBP, CMKLR1, FEN1, GLIPR2, STAG3, EIF2AK2, TBXAS1, CD37, PSMC3IP, RECQL4, SH3BP2, SKA3, TNFRSF14, HPGDS, FANCD2, OAS3, XAF1, CIP2A, DSN1,
MYO1G, IFIT1, IL17F, PIK3R5, VAMP8, PGGHG, BST2, TAGLN2, PIK3AP1, TREM2, C1QC, FGFRL1, STAT1, IFIT3, NAPRT, PIMREG, OLFML3, LIG1, KCNK6, WDR76, P2RY6, CEP55, SAMHD1, LAIR1, GBP3,
TGFBR2, TLR1, CTSZ, TGM1, DAPP1, CHEK1, TLR2, CENPO

Set: harvard hw
